SLK
Homo sapiens, Harmonizome dataset Kinase Library Serine Threonine Kinome Atlas

STE20-like kinase.  (NCBI Entrez Gene Database, 9748)

Set type: kinase
Association: substrate-kinase associations from high-thorughput phosphoproteomics data
Measurement: protein phosphorylation by PSPA

Genes (100):
- ENSA (endosulfine alpha)
- EHD4 (EH domain containing 4)
- EHD2 (EH domain containing 2)
- BTK (Bruton tyrosine kinase)
- JUNB (JunB proto-oncogene, AP-1 transcription factor subunit)
- EGFR (epidermal growth factor receptor)
- SMN2 (survival of motor neuron 2, centromeric)
- FMNL2 (formin like 2)
- CD6 (CD6 molecule)
- PLEKHG3 (pleckstrin homology and RhoGEF domain containing G3)
- AIP (AHR interacting HSP90 co-chaperone)
- KIAA1671 (KIAA1671)
- TNNI3 (troponin I3, cardiac type)
- PKP1 (plakophilin 1)
- PLK1 (polo like kinase 1)
- CTNNAL1 (catenin alpha like 1)
- MARCKSL1 (MARCKS like 1)
- CCDC85C (coiled-coil domain containing 85C)
- MSN (moesin)
- SBNO1 (strawberry notch homolog 1)
- UTP15 (UTP15 small subunit processome component)
- MAP7D2 (MAP7 domain containing 2)
- ZDHHC5 (zDHHC palmitoyltransferase 5)
- C11orf52 (chromosome 11 open reading frame 52)
- HRH1 (histamine receptor H1)
- SRSF7 (serine and arginine rich splicing factor 7)
- BDP1 (BDP1 general transcription factor IIIB subunit)
- STK26 (serine/threonine kinase 26)
- ARHGAP17 (Rho GTPase activating protein 17)
- GPSM2 (G protein signaling modulator 2)
- METAP2 (methionyl aminopeptidase 2)
- FRMD4B (FERM domain containing 4B)
- HSP90AA1 (heat shock protein 90 alpha family class A member 1)
- ZNF609 (zinc finger protein 609)
- MTF2 (metal response element binding transcription factor 2)
- PHIP (PHIP subunit of CUL4-Ring ligase complex)
- NAV1 (neuron navigator 1)
- MOB3A (MOB kinase activator 3A)
- PLEKHA7 (pleckstrin homology domain containing A7)
- ERBB2 (erb-b2 receptor tyrosine kinase 2)
- MICAL1 (microtubule associated monooxygenase, calponin and LIM domain containing 1)
- RDX (radixin)
- FCGR2A (Fc gamma receptor IIa)
- HSP90AB1 (heat shock protein 90 alpha family class B member 1)
- PA2G4 (proliferation-associated 2G4)
- MSX2 (msh homeobox 2)
- S1PR1 (sphingosine-1-phosphate receptor 1)
- PRKCD (protein kinase C delta)
- PLEKHA5 (pleckstrin homology domain containing A5)
- CD2AP (CD2 associated protein)
- FHOD1 (formin homology 2 domain containing 1)
- AP2B1 (adaptor related protein complex 2 subunit beta 1)
- AEBP2 (AE binding protein 2)
- DRD2 (dopamine receptor D2)
- VHL (von Hippel-Lindau tumor suppressor)
- PARD3 (par-3 family cell polarity regulator)
- RPS6KB2 (ribosomal protein S6 kinase B2)
- PDXDC1 (pyridoxal dependent decarboxylase domain containing 1)
- KLF5 (KLF transcription factor 5)
- MCTS1 (MCTS1 re-initiation and release factor)
- PNP (purine nucleoside phosphorylase)
- DENND1A (DENN domain containing 1A)
- FGG (fibrinogen gamma chain)
- CYTH2 (cytohesin 2)
- SYT6 (synaptotagmin 6)
- SORBS3 (sorbin and SH3 domain containing 3)
- GSDME (gasdermin E)
- ABI1 (abl interactor 1)
- CYFIP1 (cytoplasmic FMR1 interacting protein 1)
- RASA1 (RAS p21 protein activator 1)
- EZR (ezrin)
- ADGRL2 (adhesion G protein-coupled receptor L2)
- ADGRL3 (adhesion G protein-coupled receptor L3)
- WDR11 (WD repeat domain 11)
- PITPNA (phosphatidylinositol transfer protein alpha)
- CASS4 (Cas scaffold protein family member 4)
- ZNF318 (zinc finger protein 318)
- RALA (RAS like proto-oncogene A)
- PPP1R3E (protein phosphatase 1 regulatory subunit 3E)
- ANXA2 (annexin A2)
- BRAF (B-Raf proto-oncogene, serine/threonine kinase)
- DGKG (diacylglycerol kinase gamma)
- SSH2 (slingshot protein phosphatase 2)
- MYL9 (myosin light chain 9)
- RAPH1 (Ras association (RalGDS/AF-6) and pleckstrin homology domains 1)
- LMBRD2 (LMBR1 domain containing 2)
- FOXO3 (forkhead box O3)
- FAM117B (family with sequence similarity 117 member B)
- KCNH2 (potassium voltage-gated channel subfamily H member 2)
- BANK1 (B cell scaffold protein with ankyrin repeats 1)
- HSPB1 (heat shock protein family B (small) member 1)
- NAV2 (neuron navigator 2)
- FOXO1 (forkhead box O1)
- PRAM1 (PML-RARA regulated adaptor molecule 1)
- PPFIBP2 (PPFIB scaffold protein 2)
- JUP (junction plakoglobin)
- NBR1 (NBR1 autophagy cargo receptor)
- RPRD1B (regulation of nuclear pre-mRNA domain containing 1B)
- LIMK2 (LIM domain kinase 2)
- CDKN1A (cyclin dependent kinase inhibitor 1A)
